# endodermal cell fate specification

Organism: Bos taurus
Source: Gene Ontology annotations
Aspect: biological process
Evidence codes: IBA biological aspect of ancestor; IEA electronic annotation

The cell fate determination process that results in a cell becoming capable of differentiating autonomously into an endoderm cell in an environment that is neutral with respect to the developmental pathway; upon specification, the cell fate can be reversed.

Genes annotated directly (2):
- SOX17 (SRY-box transcription factor 17): involved in, IEA
- EOMES (eomesodermin): involved in, IBA

Identifier: GO:0001714
Synonyms: endoderm cell fate specification
Parent terms: is a cell fate specification; part of endodermal cell fate commitment
